positive regulation of nephron tubule epithelial cell differentiation
Rattus norvegicus, Gene Ontology annotations

Any process that activates or increases the frequency, rate or extent of nephron tubule epithelial cell differentiation.

Identifier: GO:2000768
Parent terms: is a positive regulation of epithelial cell differentiation; is a regulation of nephron tubule epithelial cell differentiation
Regulates: positively regulates nephron tubule epithelial cell differentiation
Aspect: biological process
Evidence codes: IEA electronic annotation; ISO sequence orthology; ISS sequence or structural similarity

Genes annotated directly (3):
- Cd24 (CD24 molecule): involved in, ISS; ISO
- Prom1 (prominin 1): involved in, IEA; ISO
- Lhx1 (LIM homeobox 1): involved in, ISS; IEA; ISO
